Organism: Homo sapiens
Source: ChEA3, GTEx co-expression library
Content: the 300 genes whose expression follows the factor's most closely across GTEx samples

Co-expressed genes (299):
APOBEC3F, NFKB2, CLEC2D, APOBEC3G, TRIM5, CD40, SINHCAF, APOBEC3C, ZCCHC7, TMEM131L, SP100, PLCG2, APOBEC3D, P2RY10, NFKB1, DLGAP4-AS1, POLD1, CD48, IQCB1, NFKBIE, WDFY4, STAP1, LPXN, SPN, MOB1A,
IL21R, TMPO, PIK3CD-AS2, IFIH1, PSME1, TIFA, SLAMF6, RNF4, MCM5, MAP4K1, EDEM1, RHOH, SLAMF7, LINC01215, TMEM106A, MIS18BP1, IKZF3, LSM8, ZNF318, GRAP, P2RY8, HLA-DOA, DOCK2, TNFRSF13C, ZC3H12D,
NPAT, SLFN13, CEP152, POU2AF1, AKAP17A, CLEC17A, ZNF878, SCIMP, TNFAIP8, POLG2, TRAF1, SP140, BTK, SLAMF1, SIT1, BTLA, PAX5, MYO1G, HLA-DQA1, PSMB9, TNFRSF13B, CD79A, GPR174, IRF5, SEPTIN6,
CD27, IRAG2, TCF3, TLR10, CDK12, CENPC, PARP14, STK4, TNF, SMCHD1, E2F5, OAS2, CCR7, ZNF850, APOBEC3H, INTS4, MAPRE3, LINC00996, NRROS, SERPINB9, NRM, TRIM22, TMEM156, HLA-DRA, LY75,
MCOLN2, POLD3, TMSB4X, UBE2J1, FANCD2, CEP135, MYBL2, GNGT2, KIF1B, LINC00426, IRF8, NGRN, MAPT, MAN2B1, MCM3, HAUS8, HNRNPD, NUP210, CD70, CCR6, NONO, RAVER1, HNRNPL, M6PR, SUZ12,
ITGA4, EHMT1, HMGB2, TCL1A, KNTC1, PTPN22, HELB, SP140L, CLECL1, MSH5, BMF, CD80, CD74, IRF4, MATN1-AS1, ITGB7, SETDB2, EIF2S3, CIITA, MEF2B, BAZ2A, TNFRSF8, SKAP1, HLA-DPA1, MRE11,
SAILR, EML2-AS1, CD52, PTPN6, FCRLA, HLA-DQB1, NEK8, ZNF93, FIRRE, EBI3, BIRC3, AKTIP, LIN7B, NPM1, CRTC2, PIM2, ARHGAP17, WDR91, IFNAR2, RAB2A, SASH3, TLR7, NCKAP1L, ASXL1, FCER2,
MOB3A, ISG20, ZNF257, SNRPA, LAG3, PPP1R3F, COPS7A, TENT2, HSH2D, PSMB8, ZNF267, SMIM13, CNR2, MITD1, PIK3AP1, BCL2L12, LRRK1, ARID3A, ANKRD44, FCMR, CXorf38, BATF, TNFAIP3, ENTPD1, RUNX3,
TAP1, SEPTIN9, SAMD9L, ADPGK, RTN4, RPS2, RILPL2, SETDB1, SPIB, BFSP2, CARD11, SLFN12L, TYK2, DSTYK, LINC01480, HLA-F, PLEK, IFI16, MYO9B, MS4A1, EXOSC8, XXYLT1-AS2, CD226, XKR6, REL,
ZNF124, POU2F2, ADGRG5, MIR3142HG, CEPT1, ZNF217, DUSP22, DTX3L, GPR55, NUP160, SCARNA9, HCP5, GFI1, B3GNT2, PI4K2B, FAM111A-DT, TNFRSF14, ATP6V1E1, KLHL36, BLNK, POLA2, HNRNPUL1, EED, FCRL5, PLEKHG7,
PLEKHA2, LINC01963, PARP10, NUDCD3, FBXL17, TMEM243, CD86, SP110, PIK3CD, KIFBP, IQSEC2, LILRB1, UBA7, MIR155HG, DYNLL2, CDK2, KIAA0408, HPS3, QTRT2, NKIRAS1, HLA-DOB, NEMP1, UBR5, IL4I1, EIF3D,
PARP12, PIF1, ATP9A, LTA, RBMX, TPRG1L, ABI3, PCBP2, TCIRG1, RELB, GPR183, HLA-F-AS1, RNF11, TTC7B, ANK2, IFI35, FAM219A, PFN2, BTN2A2, WSB2, RFTN1, ZFYVE9, SUSD3, FIRRM

Transcription factor: TGIF2 (TGFB induced factor homeobox 2)
